ESCRT II complex
Aspergillus nidulans FGSC A4, Gene Ontology annotations

An endosomal sorting complex required for transport and functions downstream of ESCRT I complex. It consists of the class E vacuolar protein sorting (Vps) proteins and is required for the membrane recruitment of ESCRT III complex and binds to ubiquitinated cargoes.

Identifier: GO:0000814
Parent terms: is a ESCRT complex; is a membrane protein complex; part of endosome membrane
Aspect: cellular component
Evidence codes: IBA biological aspect of ancestor; IEA electronic annotation

Genes annotated directly (2):
- ANIA_07037 (ESCRT-II subunit protein VPS36): part of, IBA; IEA
- ANIA_07106 (ESCRT-II subunit protein SNF8): part of, IBA; IEA
